histone mRNA catabolic process
Homo sapiens, Harmonizome dataset GO Biological Process Annotations 2025

The chemical reactions and pathways resulting in the breakdown of histone messenger RNA (mRNA). (Gene Ontology, GO_0071044)

Link: http://amigo.geneontology.org/amigo/term/GO:0071044
Set type: biological process
Association: gene-biological process associations from curated gene annotations
Measurement: association by literature curation

Genes (15):
ATM DCP2 ERI1 EXOSC10 EXOSC4 LSM1 MTPAP SSB TENT2 TENT4B TUT1 TUT4 TUT7 UPF1 XRN1
